SLC51A (Homo sapiens): relations recorded in curated interaction databases

SLC51A interacts with ABCE1 (BioGRID) [PMID 26496610]; ANO6 (IntAct/BioGRID) [PMID 28514442, 33961781]; ATXN1 (IntAct/BioGRID/HPRD) [PMID 16713569, 32814053]; BACE2 (BioGRID) [PMID 26496610]; CAST (BioGRID) [PMID 26496610]; CEP164 (BioGRID) [PMID 26496610]; DDX42 (BioGRID) [PMID 26496610]; DNAJC30 (IntAct/BioGRID) [PMID 32296183]; FAM8A1 (IntAct/BioGRID) [PMID 28514442]; GRK2 (BioGRID) [PMID 26496610]; ICAM5 (BioGRID) [PMID 26496610]; INTS8 (BioGRID) [PMID 26496610]; LNPK (IntAct/BioGRID) [PMID 28514442]; MICALL2 (BioGRID) [PMID 26496610]; MYH4 (BioGRID) [PMID 26496610]; NAPG (BioGRID) [PMID 26496610]; NPTX1 (BioGRID) [PMID 26496610]; OTUD6B (BioGRID) [PMID 26496610]; PATJ (BioGRID) [PMID 26496610]; PDE4D (BioGRID) [PMID 26496610]; PLCB3 (BioGRID) [PMID 26496610]; RAD50 (BioGRID) [PMID 26496610]; RAD51 (BioGRID) [PMID 26496610]; RBM26 (BioGRID) [PMID 26496610]; SCLT1 (BioGRID) [PMID 26496610].
SLC51A interacts with SP110 (BioGRID) [PMID 26496610]; TCF3 (BioGRID) [PMID 26496610]; TLK2 (BioGRID) [PMID 26496610]; TMEM63A (IntAct/BioGRID) [PMID 28514442, 33961781]; TUT7 (BioGRID) [PMID 26496610]; UBB (IntAct/BioGRID) [PMID 28514442, 33961781].